medial trapezoid nucleus
Mus musculus (genes given as human orthologs), Harmonizome dataset Allen Brain Atlas Adult Mouse Brain Tissue Gene Expression Profiles

Set type: tissue
Association: gene-tissue associations by differential expression of gene across tissues
Measurement: gene expression by in situ hybridization

High expression (1643):
TTC23L, MSTO1, ANKRD11, ADGB, TNFAIP2, SLAMF1, SORD, AHR, ALPK2, TEX264, HDDC3, LIG1, KRT40, KIAA0825, SEMA4B, RPP21, MTBP, TMPRSS11A, PARP2, EMC7, EFCC1, MSRB1, OGFOD3, TMEFF1, ABCD3,
SLC12A3, QTGAL, TNFSF15, BHLHA9, MOCS3, EGF, NHLH1, CUL5, FOXJ2, EEFSEC, BCL10, YWHAQ, DAZAP2, KGD4, TAS2R41, TMC6, MBNL1, ODF4, USP54, NOC3L, VEZF1, ACSL4, COX6B1, NCS1, TNFAIP8,
CDC5L, TFPI, IFI44L, TRPM6, TMCO4, MYO6, CD226, SPNS3, CMTM5, NPC1, VWA8, ADHFE1, OOEP, RHBDL3, PPP1R14A, RYK, OVCH2, TNFRSF11A, SDF4, GSTM1, SMAP2, HSPG2, TMEM143, ALPK3, METTL13,
TMEM185B, TM7SF2, SECISBP2L, PALB2, FA2H, PANK4, HDHD2, ARHGEF6, HNMT, DMBT1, NDUFS8, SLC38A10, TMT1B, OLIG1, ASB13, ATPAF2, KLF1, FCGR2B, NDUFB2, P2RY13, ZBTB22, DENND2C, CRIP1, RWDD2B, DNAJB13,
FGF19, EDDM3B, TEX2, FAHD1, ETHE1, TSLP, PPP1R13B, COPE, KLHL15, RABL3, ENPEP, CGAS, COL16A1, MAP4K5, MGARP, GPR162, FASTKD2, KANSL2, HAO2, PELI3, AURKAIP1, MICU1, KANK4, TMEM35A, ELOC,
BTG3, SNX27, MANEA, ZNF263, ZNF707, TPCN1, PLA2G4A, PEX11A, RNF13, DNAAF2, ZBTB21, CNN1, SLC22A23, APOB, DAAM1, EIF4EBP3, EVI2A, ESPL1, PHLDA1, TSTD2, AGO3, ETNK1, ZNF366, RAB9A, DNLZ,
FRMD4A, SDAD1, CHCHD10, ANO4, PDZD7, MOK, SLC16A4, SLC38A1, MED31, ANKRD13D, PHB2, KLKB1, GLTP, PATZ1, TMEM184C, TM4SF4, PLSCR3, ABCB9, DNAJB4, SMIM12, PIKFYVE, BMP8A, LTC4S, LILRB3, MTFR1L,
PROKR2, BEND3, RPL24, QNG1, COX14, MYRF, OMP, SLC25A11, COL19A1, LRP2BP, PPCS, ZCWPW1, BACC1, CFAP97, VSIG10L, NHERF2, NUF2, CNIH1, RAB3GAP1, RCAN2, N4BP3, MRPL36, IP6K2, ZMAT4, TAS2R46,
AGAP3, RGS7, CHMP1A, NANS, ALX4, DNTT, GTSE1, STX8, NAA60, KLF11, CACNG1, PTRH1, PLPP5, CCDC184, ZNF503, LAMB2, GPR84, APMAP, UPK1B, AIF1L, CERS2, LCTL, TCHHL1, SNX19, CLDN18,
SLC39A13, POGLUT2, ATL3, ZSCAN29, SLC51B, CHPT1, ATF7IP2, CSF1, ECHS1, PRPF18, ENPP5, QKI, CYTH2, RAB39A, CYB561D2, PCDHGA3, REEP4, MOG, SCRT2, ASPHD2, RHOG, ARID4B, CNTN5, DAAM2, COL9A1,
MYO1D, MB, FCGR2A, JAM3, LOC102723899, ATG5, FERMT1, SELENBP1, VEPH1, C19orf47, METTL21C, DNAJC17, TKTL2, MCPH1, GALNT1, DPPA4, CCL2, RUBCNL, FBXO32, SHCBP1, ZDHHC20, ZNF358, PSMA5, CD180, SNURF,
KCNJ16, PSMD14, STK24, TALDO1, SNX11, BCL2L1, CCDC177, GKAP1, PAOX, NDST2, BBS5, ANLN, SPOCK2, LRRN4, DYNC1LI2, CPXM1, LY6G5C, CBY1, PRKCI, GSX2, FBXW5, CPAP, IL13RA1, ADAMTS14, SERPINB1,
KLHL32, OMG, CFI, NIPSNAP3A, CMTM3, TYSND1, PARVG, ELAVL2, CD248, SPAG7, FLII, NUP210, DMAC2, PHLPP1, MARK4, FGFBP3, PCDHGA11, WARS2, TTLL7, ZNF250, PSAT1, NDUFV1, TICAM1, PACS2, RIC3,
EIF5A, RNASEH2A, SH3RF3, NME4, ECSIT, ELOVL1, PKMYT1, UTP6, SLC1A5, CREB3, CISD2, DHX34, AIRE, GRIK4, LOC102288414, HDGFL2, LRP11, ZNF879, HMOX2, CERS3, H1-2, STAB1, GRAMD2B, CRAT, MOGAT1,
MYL12B, SURF1, WNT1, RALGAPA1, C11orf86, RIOX1, MMP10, SLC12A7, STON1, MPZL3, PSMD6, UBL7, ZNF365, UBXN2A, CMTM8, SCRN2, MRPL34, PPP1R9B, CLASP1, UTP15, TMEM190, AP1G1, CNOT6, UMPS, OASL,
ARR3, KLF2, KDM8, TLX2, LRRC8A, WDR18, ATP5PB, CINP, NKAIN3, PPP4C, CPLANE1, UQCRC1, FAM227A, PSMB10, OGFOD2, IDNK, KPNA7, DDHD1, ITFG2, CIB3, WNT9A, PUDP, MORN3, DUSP7, NXPE3,
SLCO3A1, SLC51A, TAF13, GPC6, HGS, DRAM2, ETNK2, ASF1B, ZFP91, UBE2A, RRP15, HAAO, LGR5, TJP3, OR51I1, RMND5A, JMJD4, FABP5, ATP5PF, GPHB5, KCNH8, B3GALT4, NCOA4, ARL3, NDRG1,
ANGPTL2, TSSK3, PCDHAC1, SLC4A1, CTRL, OLFML1, UGT1A6, MYO3B, GOLGA5, ABHD4, TOR1AIP1, SEC16B, THUMPD1, CASP8AP2, TRIM55, BARD1, TSHZ2, SRL, ZNF235, AKAP11, ENPP6, ELAVL1, SDR39U1, EIF3J, FRS3,
NEURL3, SLC25A24, TRIOBP, PNPLA6, LYPD3, CYP27A1, CCS, EPB41L5, SYTL2, ATP5MC3, CCDC92, MISP, ERGIC1, SPO11, SERINC3, LIG3, ME2, KATNB1, DDX18, REPS1, RNF115, GADD45GIP1, CD84, CTSK, MIOX,
INHBC, MAG, AHSG, IRF9, CBX8, PCYT2, TUBB3, ALKBH5, RARS2, KCTD5, SLC16A7, KLF7, TMEM17, CAMSAP3, ELL3, ARL5A, KRT28, CDC50B, LRFN4, APOBEC3B, CDKAL1, SLC20A1, CENPQ, LAT2, SLC6A6,
ACOT8, RFC3, CDYL2, CCL17, DGKA, MROH7, CLDN17, TOR4A, CPEB3, MASP2, ABHD11, SLC30A10, FSIP2, EFR3B, DNPEP, DUSP23, PICALM, RBM4B, TRIB3, CIDEB, COQ9, TFB1M, LYPLA1, ATP8B2, SEPHS2,
ATP5MJ, GKN1, PHGDH, DYNLRB1, NLRX1, MAP7, FBXO44, DNAAF6, LYRM4, BDKRB1, GJB5, FAM168B, SLC23A1, SOX10, PDZK1IP1, MARS1, TUBGCP5, TMEM171, SLC25A3, OSTN, HSF2, ANKRD28, IRF7, RAMP2, PCBD2,
FYTTD1, CCNE2, GFPT2, POU5F1, XRN2, MRPS31, C1orf74, QPRT, CPA1, WT1, WIPF1, RPP40, USP42, PANX3, FXYD1, B4GALT4, MRPS34, BIRC6, RPS28, FAN1, ATG2A, SPAM1, MCM3, IFT172, HIGD1B,
ABHD10, ZNF790, KCNG2, RNF41, ABHD6, ADTRP, ATP1A2, RBM44, ACTR5, PRPH2, TCTA, PBLD, KCTD21, CYP2C8, OCM, KRT222, PSME3IP1, ACTA2, ZG16, PRR5L, HSD17B2, C6orf120, LAG3, OTOL1, RHOT1,
RMI1, LMBR1L, IRAK1, SYCN, GAS2L3, SLC17A2, SNN, CLPX, PLLP, PLEKHG3, CLDN22, ORC3, GPN2, ANTXR2, LETM2, NPBWR1, ISG15, FBXL7, TBC1D2B, RNF170, SEPHS1, IL17RC, MYH7, SEC11C, MLXIPL,
CD4, NDUFA3, NOD2, RBKS, RNF145, GSTP1, ELOVL3, KYAT3, SCNN1G, HSD3B1, CLCN6, SELP, C5orf46, FANCB, PGM2, RTP4, CA2, CELA1, TPD52L2, HACD1, NLRP5, PNPLA7, ASNSD1, DDAH2, MMP3,
ZUP1, CCL25, PTGDR2, RREB1, AFM, MED4, BBS7, EVI2B, ITIH5, STRIP1, NBEAL2, CDCP1, ATG9A, IL33R, MSH5, KCNMB2, PRDM15, COXFA4, ESRRB, IQSEC1, NAGA, NDE1, EPX, GNAZ, SH3BP4,
HSPD1, PHYKPL, GNAT2, EMCN, SMPD2, ATG9B, RNF40, EEF2, PRR18, UBL4A, MORN5, INPP5F, EPRS1, ELOA, NUP153, HMBOX1, SLC28A3, HLA-DQA1, SHH, SMTN, S100A16, AUH, ZNRF1, TRIM8, MRPL32,
RNF222, SPTSSA, CWC22, NKG7, ZNF142, IL20RB, BLTP2, CCDC81, ARHGAP42, ANKRD16, NAP1L3, TCEA3, ASPDH, LIMA1, FNDC7, SLC25A22, TTBK1, MZT2A, MND1, HEATR6, RANBP1, PLBD2, MAML3, EPHB4, SCTR,
MINAR1, UBA3, SLC6A9, PLEK2, AGXT, FHIT, ELAPOR2, TRAP1, SPATC1L, ARHGAP30, ASB15, H2BC17, FAM162A, TRAF7, ATP6V0A4, TEX36, FBXO17, CMSS1, FMNL3, KIF13A, ZDHHC9, PPCDC, XRCC2, GNPDA2, FCER1G,
DPT, RCC2, IFFO2, THTPA, MCCC1, SLC25A42, SEC16A, ANK1, USO1, DCTN3, RPP25, RASSF2, MYOC, SNF8, AHCYL2, DNMT3B, KRT76, LEMD2, ZSCAN30, ZNF488, UBE2D1, PGAM1, KBTBD11, DCPS, MGST3,
THAP1, ITLN1, TMEM60, BCAS3, CARNS1, GRAP2, GSTA3, C1GALT1C1, PSMB1, TBX20, TMEM94, SLC25A32, ZSWIM7, MFSD6L, OR13C8, FSHB, ALDH1A3, SCN7A, DOK1, CRYBG2, LLGL2, BCAT2, CFAP107, ITGB1, LRMDA,
TYMP, TRAFD1, FOXL1, ZPR1, PLIN4, AVPI1, KRT17, EBPL, SULT4A1, NIF3L1, AKAP3, ATRX, APLP2, YLPM1, ACTN4, CCDC25, BCL9L, SLFN5, PANX2, KPTN, PRRX2, SARDH, ZFAND2A, KLK3, ZNRF4,
SLC38A2, KLHL26, CRK, ESD, UPF1, SGO2, CDC73, VAPB, SPINT4, COL6A6, G3BP1, TRAK1, STOML2, AZIN1, FASTKD4, DCBLD1, ADAMTS16, CBLC, INHBB, S100B, AIMP2, TNNI1, FAM124B, MOBP, NMU,
CLIC5, BOLL, PGLYRP1, PCYT1B, TLN1, RBFA, GJB4, ZNF354A, FAM193A, LMOD2, RBBP8, MS4A5, ACP6, DBP, NDC1, PPARGC1A, NACA, GUK1, UBQLNL, PHB1, RND3, PTPRCAP, MYC, MBNL2, SUOX,
SZRD1, CERS4, RBM47, PDE4B, RIOK1, LIN54, FBXL21P, BLTP3A, ZP3, ARL2BP, GAS2L1, FCER1A, GADD45A, ATP6V1G2, ATP2B3, BID, OR51E1, F3, CPTP, ADSS1, DYNC2I1, ANKRD44, IFT27, ATP6AP2, PSMC2,
MBP, IQCF1, STK11IP, XIRP2, COPS7B, ACVR2A, SGK2, PRDM9, CD79B, TNNT3, IFNGR2, TMEM125, ZBTB34, C5AR2, EHMT1, PKNOX1, FBXO40, SRBD1, ANGPT2, RPL7A, CCNB2, RHOJ, TCF19, RETN, SLC25A37,
IL1R2, PFN1, BTK, PRMT3, TMEM45A, TERF2, RIMS1, VPS50, TRMT6, PDGFRB, CCDC18, RBM34, CARHSP1, SUPT5H, SLC25A10, SYPL1, RTRAF, SYAP1, YBX2, SLC30A1, ABCA2, RTN4RL1, ATP8A2, IL22RA1, TMEM205,
EML1, CISD1, TMEM209, GANC, PGCKA1, TAS2R7, SPG7, FLT3, LIF, GTF2E1, CNOT4, BLTP1, BCAN, RHOB, DFFA, ZMPSTE24, CYC1, ANKS4B, DNAJC21, AIF1, CLDN12, RPRD1A, TMPRSS6, PRR9, SERP1,
BTN1A1, TBC1D4, CETN3, MAPRE1, CTF1, DENND4A, GLDN, SHROOM1, NFIL3, CCNA1, RAP1GAP, ADI1, AKR1C3, MS4A7, PGC, FBXO2, C3orf52, EARS2, FFAR4, FREM2, MAPK8IP1, CEP162, PSMD3, STAU2, UQCR11,
LPXN, PDCD6, CDS1, AP3M2, CAMKMT, APOA2, CLCA1, LRRC27, SSH2, ARHGEF1, CZIB, SART3, AKR1D1, FAM178B, GGCT, TPPP3, PLIN3, LIAS, RNF138, TIMM22, BCL3, FAU, BNIPL, COQ5, FBXO36,
GPR157, ELF4, LEPROT, RPS6KA2, IMP3, RMP64, YDJC, RPS12, NUDCD2, SACM1L, GFAP, HS6ST3, SMURF1, IMPG2, DOP1A, NCOA2, LENEP, FGL2, TTC14, SNX6, VCPIP1, PIK3AP1, TAF1D, SLC16A3, SLC5A2,
JAK2, HYAL3, ASPNAT, GALC, BPIFB1, PLEKHH1, C1S, DUSP19, MOSPD3, THEM6, UCP3, RNF144B, G6PC1, NDUFV2, ACSL3, SEM1, EMILIN3, ACTL6B, MUSTN1, ZNHIT1, ZNF251, ATP1B4, CDC42EP5, FOXF1, CFAP299,
ZBTB7A, SLC9B1, KMO, ACBD6, WEE2, MMEL1, MIER1, NDUFB8, RNF10, PLAAT3, DENND4B, GOT1, SAMD10, ZFP69, RBP4, HAUS2, DGAT1, INTS12, TXNRD2, PLET1, ICAM1, ZNF628, NDUFS6, TRAF5, DSE,
GJB1, CASKIN2, MPC1, SLFNL1, ZNF623, CDC42EP1, PACSIN2, YBX1, UBAC1, ZNF688, CA14, TM2D2, BEST2, KIRREL2, CHAD, VPS51, FARS2, LOC81691, LRP5, ENAH, MUL1, ZNF622, WNT8B, C10orf88, HMGXB3,
SERPINA5, HS6ST2, RPL27A, DAND5, PCDHB14, SEZ6L2, FCHO2, NUCB2, SEMA7A, IBTK, ATOX1, PSMB7, TNNI3, SLC6A19, BCR, DUOXA1, ZSCAN20, SOAT2, RAP2C, TIPIN, MYH3, ALDH18A1, ACYP2, NDUFA7, ARHGEF12,
PEX26, SERPINB7, DUS4L, GARIN5A, SUCLA2, LYSET, SPAG1, LGI2, MEGF8, COL24A1, BDKRB2, MED27, GALNT11, WDR43, VKORC1L1, LMX1B, PIGP, ZNF750, MKRN1, TRAPPC12, BAZ2A, ADIPOR2, ADAMDEC1, TMEM237, MTMR10,
HPX, PIGB, PEX11B, MINDY1, APOO, PLEKHM3, EIF3K, SMAD7, GTF3C6, OR1M1, PDCD10, TNFRSF14, SLC35G6, NSMAF, HAPLN2, PGM3, LTAP1, DLX5, BUB1, MRPL4, ZNF706, TRIM31, FLNA, POT1, MYSM1,
DDX39A, ZNF641, SUCNR1, GALM, CCR4, SEPTIN4, GATB, GCFC2, GPX2, DUS1L, CTIF, PRSS21, UGT1A3, CLCC1, ZCCHC24, MATCAP2, NLRC5, TTC24, PGF, MEPCE, MRFAP1, ZPBP, FAM180A, USP21, ARID1A,
ALG1, HNRNPH2, EZH1, SS18L2, ABCG2, ART3, SGPP1, LIPH, SERPINB13, CD109, FSCN1, GAS2, MAGEE1, MAFK, SLC22A13, IL20RA, ZNF687, SAA1, B3GNT3, GMNC, FZD6, NOB1, DBNL, LSM12, PARM1,
PIK3C2B, MPHOSPH10, SINHCAF, SAXO1, BTNL2, TWF2, FHIP2A, C1QB, PLCZ1, NEK9, DRC4, CHEK1, TRIM39, TRIP4, TAF7L, RCBTB2, IFNK, ALOX5, HCN2, CCT3, RPA2, MRGPRG, ABHD14A, HYAL1, HAUS4,
PRSS45P, ZNF426, FGD4, HTT, ATP5F1A, VDR, CDKN1A, HGH1, HIP1R, FRG1, MORN2, AMACR, MAGEB5, BABAM1, LCORL, SMG5, GABRR1, TTC9C, HES6, FANCL, APC, CAMSAP2, SIGMAR1, COL11A2, ERCC6L,
NFAM1, CD55, C9orf43, TMPRSS11D, EMP2, GARNL3, YJU2B, UTP3, ZNF496, GOLPH3L, MOB3B, PIEZO1, FTH1, MAB21L2, EIF2B4, PHETA2, VARS1, AMZ1, RTEL1, SLC24A1, PFDN5, SFRP1, LOC101928991, ALKBH2, ZFYVE21,
RBM17, MYO5A, SNAP29, ZNF367, RNASE10, APBB3, SYN1, LANCL3, PHOX2A, KRT26, JUND, STARD5, NAT2, FOXD4, CHRAC1, MRGPRE, LYPD4, USB1, SLC67A1, HDAC5, GATM, TKTL1, HLX, ANGPT1, ENDOD1,
DCK, TAS2R38, SYT13, FAM170A, TPST2, MRPS18C, PPM1K, CAPN2, EMILIN2, PRKRIP1, GALNT15, ERN1, CLTB, SLC25A31, LHX5, LMNA, RPL28, DDX3Y, CUL3, SNED1, DMRT2, ADRB2, SHQ1, FOXA2, RAD54L,
MAP2K6, NUFIP1, ZBTB24, CRACR2B, SLC33A2, TMEM14C, HELB, TRIP11, HES7, BYSL, DPYD, BEX3, PCTP, UBR4, F13A1, SRXN1, ZNF865, NOS2, COA4, LOX, EXOC7, TMCC3, NXPH2, CRYBB1, PTCRA,
PARD6B, FKBP3, YPEL4, PNMT, NOL12, IL6R, RIN2, PRKX, PPARG, NSD2, DHRS11, SNX17, SLC2A5, SLC35H1, STKLD1, ACTL7B, PACRGL, RHAG, ELOF1, CCR3, ZNF397, LMO2, TNN, CORO6, PSAPL1,
CER1, LOC101929327, SLC25A26, CTNNA3, TMEM160, SCARF2, SCRT1, CRTAC1, METTL18, SAYSD1, NUS1, RASGRP3, APOC2, RBM38, TNFSF4, TBC1D21, TMEM216, SPESP1, BSND, KIN, FBXO8, FERMT2, CUEDC2, RAB29, PWP1,
PTTG1IP, CMKLR2, VPS52, FABP12, WBP2NL, FMC1, TLE6, NRF1, ACSL1, DOCK5, DHRS7C, ZFYVE19, SMTNL2, CLIC4, JADE1, ING3, SLC2A4, ZDHHC13, SAV1, CKAP5, PTRHD1, UGT2B28, BTBD3, EXOC6, HAND1,
LAIR1, GTPBP8, EMG1, ERCC8, ATL1, DMAC2L, LEO1, RCOR1, ACSS1, MTHFD1L, IMPG1, POLB, TBXA2R, LIPN, LRRC3C, CHTF18, MYF5, FRMD4B, CYP7B1, LBX1, WSCD1, TAFA5, CNTD1, ZNF383, DNA2,
PABPC1, TRIM24, PRSS56, SGSM3, STARD6, TCIM, PRDM5, LRRC49, FIBIN, LRP3, UBA7, TRAT1, LRRC42, NFU1, PKN2, FAM135A, NPAS4, RNPS1, TMEM37, ATP6AP1, SPMIP9, OR2T6, EVA1A, ZBTB39, IMPA2,
TMUB1, MSR1, PEX6, MROH1, ZNF778, STARD10, MRPL13, CEACAM1, NME5, FCAMR, PDGFD, EPAS1, TSHB, UBE2O, KCNJ11, CCT5, PMP22, UNC119, FIMP1, RNF139, GNL3L, TIMM29, MAB21L1, RGS1, STK38L,
ARHGAP24, TSFM, SIRT2, CAPN9, SMC5, LYSMD3, FHL5, LEFTY1, SEC24A, IARS2, ST6GALNAC3, CATSPERB, SLC35F6, SKIC3, BRD3, NAT8, PALLD, CREB5, CCL19, KRT82, DYNLT4, PMM1, TMEM108, KRCC1, PIGF,
CAV1, THAP2, C1QTNF6, CDC16, UBE2N, SIGLEC8, FPGS, PXMP4, CYP26B1, C19orf25, CCDC54, NDUFB5, TAF5L, HCK, VWA1, LEP, NR2C2AP, MTFP1, ECH1, WBP4, DEPDC7, GUCA1B, AP4B1, DISP2, BMP6,
PYGM, TAS1R3, RBMX2, PRG3, TG, BPHL, DERL3, RECQL4, MKI67, CABYR, NPRL3, HSPA13, MBTD1, GRIN3B, AVPR2, DNASE2, KCNA3, PRSS38, EFS, PELI2, IFT22, KNSTRN, MRE11, LOC100505478, ARHGEF11,
PEX11G, ABHD2, GPR155, TUBA3E, PRG2, SOX6, MED8, CDC20, MRGPRF, FH, CCDC34, FOXA3, PON3, EID3, CYB5R2, C11orf96, CHIA, MAN2A1
